Disease: chronic obstructive pulmonary disease
Species: Xenopus tropicalis
Database: Alliance of Genome Resources disease annotations
Description: An obstructive lung disease that is a chronic and progressive disorder of small airways in the lungs and that is characterized by irreversible airflow obstruction, typically identified by reductions in quantitative spirometric indices, induced forced expiratory volume at 1 second (FEV1) and the ratio of FEV1 to forced vital capacity (less than 0.7 is diagnostic of COPD). Lung volume is increased and pulmonary hypertension may occur. The pathologic changes result in the disruption of the airflow in the bronchial airways. Signs and symptoms include shortness of breath, wheezing, productive cough and chest tightness. COPD is a consequence (an end result) of chronic bronchitis, emphysema or both.
Identifier: DOID:3083
Synonyms: Chronic Airflow Obstruction; Chronic Airflow Obstructions; Chronic Obstructive Airway Disease; Chronic Obstructive Lung Disease; COAD; COLD
Parent terms: is a obstructive lung disease
Child terms with annotated genes: pulmonary emphysema (49)
Evidence codes: IEA electronic annotation

Associated genes (202):
- LOC100498318 (cystatin-like): marker via orthology, IEA based on CST3 (Hsa)
- muc1: marker via orthology, IEA based on MUC1 (Hsa)
- serpine2: implicated via orthology, IEA based on SERPINE2 (Hsa)
- ptger2: implicated via orthology, IEA based on PTGER2 (Hsa)
- LOC100497762: marker via orthology, IEA based on C3 (Hsa)
- chrm3: implicated via orthology, IEA based on CHRM3 (Hsa)
- cyp1a1: implicated via orthology, IEA based on CYP1A1 (Hsa); IEA based on CYP1A1 (Hsa), CYP1A2 (Hsa)
- LOC100494903: marker via orthology, IEA based on ICAM1 (Hsa), Icam1 (Rno)
- gzmak: marker via orthology, IEA based on GZMA (Hsa)
- csmd1: implicated via orthology, IEA based on CSMD1 (Hsa)
- ccr2: marker via orthology, IEA based on CCR3 (Hsa), CCR5 (Hsa)
- il1b: implicated via orthology, IEA based on IL1B (Hsa)
- adam13: implicated via orthology, IEA based on ADAM33 (Hsa)
- fam13a: implicated via orthology, IEA based on FAM13A (Hsa)
- vegfb: marker via orthology, IEA based on VEGFA (Hsa), Vegfa (Rno)
- nos1: marker via orthology, IEA based on NOS1 (Hsa)
- XB5745823 (uncharacterized XB5745823): marker via orthology, IEA based on HBB (Hsa)
- tns1: marker via orthology, IEA based on TNS1 (Hsa)
- cd80: marker via orthology, IEA based on CD80 (Hsa)
- gstt1: implicated via orthology, IEA based on GSTT1 (Hsa)
- htr4: implicated via orthology, IEA based on HTR4 (Hsa), Htr4 (Mmu)
- LOC108647333: marker via orthology, IEA based on MUC5AC (Hsa) | implicated via orthology, IEA based on Muc5ac (Rno)
- adrb1 (adrenoceptor beta 1): implicated via orthology, IEA based on ADRB1 (Hsa)
- casp3.2 (caspase 3, gene 2): marker via orthology, IEA based on Casp3 (Rno)
- cat: marker via orthology, IEA based on CAT (Hsa)
- LOC100491968: marker via orthology, IEA based on C3 (Hsa)
- apcs.2: marker via orthology, IEA based on CRP (Hsa)
- ctss: implicated via orthology, IEA based on CTSS (Hsa) | marker via orthology, IEA based on CTSS (Hsa)
- LOC105946059: implicated via orthology, IEA based on EPHX1 (Hsa)
- mmp9.2: implicated via orthology, IEA based on MMP9 (Hsa) | marker via orthology, IEA based on MMP9 (Hsa), Mmp9 (Rno)
- serpina1: implicated via orthology, IEA based on SERPINA1 (Hsa)
- tnf: implicated via orthology, IEA based on TNF (Hsa)
- LOC100495470: marker via orthology, IEA based on MUC5B (Hsa)
- tnfrsf1a: marker via orthology, IEA based on TNFRSF1A (Hsa)
- casp10: marker via orthology, IEA based on Casp8 (Rno)
- cxcl9 (C-X-C motif chemokine ligand 9): marker via orthology, IEA based on CXCL10 (Hsa)
- il12b: implicated via orthology, IEA based on IL12B (Hsa)
- LOC105946710: marker via orthology, IEA based on CCL4 (Hsa)
- ccn2: marker via orthology, IEA based on Ccn2 (Rno)
- cst8: marker via orthology, IEA based on CST3 (Hsa)
- col1a1: marker via orthology, IEA based on COL1A1 (Hsa)
- bpil: marker via orthology, IEA based on LBP (Hsa)
- hspa1b: implicated via orthology, IEA based on HSPA1A (Hsa)
- edn1: implicated via orthology, IEA based on EDN1 (Hsa)
- c5ar1 (complement C5a receptor 1): marker via orthology, IEA based on C5AR1 (Hsa)
- gzma: marker via orthology, IEA based on GZMA (Hsa)
- slc22a5: marker via orthology, IEA based on Slc22a4 (Rno), Slc22a5 (Rno)
- ctla4: implicated via orthology, IEA based on CTLA4 (Hsa) | marker via orthology, IEA based on CTLA4 (Hsa)
- lepr: marker via orthology, IEA based on LEPR (Hsa) | implicated via orthology, IEA based on LEPR (Hsa)
- gc: implicated via orthology, IEA based on GC (Hsa)
- crp.2: marker via orthology, IEA based on CRP (Hsa)
- tmem18 (transmembrane protein 18): implicated via orthology, IEA based on TMEM18 (Hsa)
- hspa4: marker via orthology, IEA based on HSPA4 (Hsa)
- hbe1: marker via orthology, IEA based on HBB (Hsa)
- cat.2: marker via orthology, IEA based on CAT (Hsa)
- mhc2-dab: implicated via orthology, IEA based on HLA-DPB1 (Hsa)
- grin2b: implicated via orthology, IEA based on GRIN2B (Hsa)
- slc6a4: implicated via orthology, IEA based on SLC6A4 (Hsa)
- il5ra: marker via orthology, IEA based on IL5RA (Hsa)
- sod3: implicated via orthology, IEA based on SOD3 (Hsa)
- ddit3: marker via orthology, IEA based on Ddit3 (Rno)
- sox5: implicated via orthology, IEA based on SOX5 (Hsa)
- pon2: marker via orthology, IEA based on PON1 (Hsa)
- clca2 (chloride channel accessory 2): marker via orthology, IEA based on CLCA1 (Hsa) | implicated via orthology, IEA based on CLCA1 (Hsa)
- trpa1: implicated via orthology, IEA based on TRPA1 (Hsa)
- nr3c1: marker via orthology, IEA based on NR3C1 (Hsa)
- sftpb: implicated via orthology, IEA based on SFTPB (Hsa)
- faim2: marker via orthology, IEA based on Faim2 (Rno)
- ireb2: implicated via orthology, IEA based on IREB2 (Hsa), Ireb2 (Rno); IEA based on IREB2 (Hsa) | marker via orthology, IEA based on IREB2 (Hsa)
- tgfb1: marker via orthology, IEA based on TGFB1 (Hsa) | implicated via orthology, IEA based on TGFB1 (Hsa), Tgfb1 (Rno); IEA based on TGFB1 (Hsa)
- cyp2r1: implicated via orthology, IEA based on CYP2R1 (Hsa)
- sell: marker via orthology, IEA based on SELP (Hsa)
- mcam: marker via orthology, IEA based on MCAM (Hsa)
- c3: marker via orthology, IEA based on C3 (Hsa)
- bcl2l1: marker via orthology, IEA based on BCL2L1 (Hsa)
- casp8: marker via orthology, IEA based on Casp8 (Rno)
- cxcr2: marker via orthology, IEA based on CXCR2 (Hsa)
- adipoq (adiponectin, C1Q and collagen domain containing): marker via orthology, IEA based on ADIPOQ (Hsa)
- chrna5: implicated via orthology, IEA based on CHRNA5 (Hsa)
- LOC100496716: marker via orthology, IEA based on IL18 (Hsa)
- hykk: implicated via orthology, IEA based on HYKK (Hsa)
- egr1: marker via orthology, IEA based on EGR1 (Hsa)
- adam9: marker via orthology, IEA based on ADAM9 (Hsa)
- chrna7: implicated via orthology, IEA based on CHRNA7 (Hsa)
- fas: marker via orthology, IEA based on Fas (Rno)
- nqo1: implicated via orthology, IEA based on NQO1 (Hsa) | marker via orthology, IEA based on Nqo1 (Rno)
- cat.3: marker via orthology, IEA based on CAT (Hsa)
- muc5ac: marker via orthology, IEA based on MUC5AC (Hsa) | implicated via orthology, IEA based on Muc5ac (Rno)
- LOC108646250: marker via orthology, IEA based on C3 (Hsa)
- cyp27b1: implicated via orthology, IEA based on CYP27B1 (Hsa)
- rtel1: implicated via orthology, IEA based on RTEL1 (Hsa)
- nos2: implicated via orthology, IEA based on Nos2 (Rno) | marker via orthology, IEA based on NOS2 (Hsa)
- LOC100492134: marker via orthology, IEA based on C3 (Hsa)
- hhip: implicated via orthology, IEA based on HHIP (Hsa)
- chrna3l (cholinergic receptor, nicotinic alpha 3 like): implicated via orthology, IEA based on CHRNA3 (Hsa)
- ptgs2: marker via orthology, IEA based on PTGS2 (Hsa)
- faslg (Fas ligand): marker via orthology, IEA based on Faslg (Rno)
- smpd3: marker via orthology, IEA based on Smpd3 (Rno)
- nfe2l2: marker via orthology, IEA based on Nfe2l2 (Rno) | implicated via orthology, IEA based on NFE2L2 (Hsa)
- hbg2 (hemoglobin subunit gamma 2): marker via orthology, IEA based on HBB (Hsa)
- cxcl10: marker via orthology, IEA based on CXCL10 (Hsa)
- LOC101730710: implicated via orthology, IEA based on GSTP1 (Hsa)
- XB5952892: marker via orthology, IEA based on SFTPD (Hsa) | implicated via orthology, IEA based on SFTPD (Hsa)
- bdkrb2: implicated via orthology, IEA based on BDKRB2 (Hsa)
- bnip3: marker via orthology, IEA based on Bnip3 (Rno)
- htr2a: implicated via orthology, IEA based on HTR2A (Hsa)
- sftpa: implicated via orthology, IEA based on SFTPA1 (Hsa) | marker via orthology, IEA based on SFTPA1 (Hsa)
- erbb3: marker via orthology, IEA based on Erbb3 (Rno)
- il6: marker via orthology, IEA based on IL6 (Hsa)
- mapk8: marker via orthology, IEA based on MAPK8 (Hsa)
- glcci1: implicated via orthology, IEA based on GLCCI1 (Hsa)
- hmox1: implicated via orthology, IEA based on HMOX1 (Hsa) | marker via orthology, IEA based on Hmox1 (Rno)
- slc22a4: marker via orthology, IEA based on Slc22a4 (Rno), Slc22a5 (Rno)
- timp1: marker via orthology, IEA based on Timp1 (Rno)
- il13ra1: implicated via orthology, IEA based on IL13RA1 (Hsa)
- LOC108644500: marker via orthology, IEA based on Icam1 (Rno)
- cd86: implicated via orthology, IEA based on CD86 (Hsa) | marker via orthology, IEA based on CD86 (Hsa)
- cd40: marker via orthology, IEA based on CD40 (Hsa)
- LOC100497914: marker via orthology, IEA based on C3 (Hsa)
- adrb2: implicated via orthology, IEA based on ADRB2 (Hsa) | marker via orthology, IEA based on ADRB2 (Hsa)
- XB5802829: marker via orthology, IEA based on ANG (Hsa)
- LOC101734099: marker via orthology, IEA based on C3 (Hsa)
- xrcc5: implicated via orthology, IEA based on XRCC5 (Hsa)
- serpina3: implicated via orthology, IEA based on SERPINA3 (Hsa)
- prnp: implicated via orthology, IEA based on PRNP (Hsa)
- clca1.3 (chloride channel accessory 1 gene 3): implicated via orthology, IEA based on CLCA1 (Hsa) | marker via orthology, IEA based on CLCA1 (Hsa)
- il9: marker via orthology, IEA based on IL9 (Hsa)
- il12rb2: implicated via orthology, IEA based on IL12RB2 (Hsa)
- clca4: implicated via orthology, IEA based on CLCA1 (Hsa) | marker via orthology, IEA based on CLCA1 (Hsa)
- pid1: implicated via orthology, IEA based on PID1 (Hsa) | marker via orthology, IEA based on PID1 (Hsa)
- ace: implicated via orthology, IEA based on ACE (Hsa)
- LOC100490385: implicated via orthology, IEA based on GSTP1 (Hsa)
- hsp70: implicated via orthology, IEA based on HSPA1A (Hsa)
- XB990108: marker via orthology, IEA based on CST3 (Hsa)
- ccl4: marker via orthology, IEA based on CCL4 (Hsa)
- mmp1: marker via orthology, IEA based on Mmp1 (Rno)
- hdac8: marker via orthology, IEA based on HDAC8 (Hsa)
- cxcr3.2: marker via orthology, IEA based on CXCR3 (Hsa)
- f2rl1: implicated via orthology, IEA based on F2RL1 (Hsa)
- cftr: implicated via orthology, IEA based on CFTR (Hsa)
- clca1.2: implicated via orthology, IEA based on CLCA1 (Hsa) | marker via orthology, IEA based on CLCA1 (Hsa)
- kdrl: marker via orthology, IEA based on FLT1 (Hsa)
- il16: marker via orthology, IEA based on IL16 (Hsa)
- lep (leptin): marker via orthology, IEA based on LEP (Hsa) | implicated via orthology, IEA based on LEP (Hsa)
- il18: marker via orthology, IEA based on IL18 (Hsa)
- ephx1: implicated via orthology, IEA based on EPHX1 (Hsa)
- mbl2: marker via orthology, IEA based on MBL2 (Hsa)
- pde4d: implicated via orthology, IEA based on PDE4D (Hsa)
- keap1: implicated via orthology, IEA based on KEAP1 (Hsa)
- XB22062350: implicated via orthology, IEA based on NAT2 (Hsa)
- gsr: implicated via orthology, IEA based on GSR (Hsa)
- ntrk1: marker via orthology, IEA based on NTRK1 (Hsa)
- LOC105946938: implicated via orthology, IEA based on IL1B (Hsa)
- LOC101735171: marker via orthology, IEA based on HBB (Hsa)
- clca1: implicated via orthology, IEA based on CLCA1 (Hsa) | marker via orthology, IEA based on CLCA1 (Hsa)
- epx: marker via orthology, IEA based on MPO (Hsa); IEA based on Mpo (Rno)
- hspa1l (heat shock protein family A (Hsp70) member 1 like): implicated via orthology, IEA based on HSPA1A (Hsa)
- kdr: marker via orthology, IEA based on KDR (Hsa)
- crhr1.2 (corticotropin releasing hormone receptor 1, gene 2): implicated via orthology, IEA based on CRHR1 (Hsa)
- grik5: implicated via orthology, IEA based on GRIK5 (Hsa)
- hbe1.2: marker via orthology, IEA based on HBB (Hsa)
- ntf3: marker via orthology, IEA based on NTF3 (Hsa)
- LOC100496615: marker via orthology, IEA based on ANG (Hsa)
- map2k4: marker via orthology, IEA based on MAP2K4 (Hsa)
- bambi: marker via orthology, IEA based on BAMBI (Hsa)
- eln1: implicated via orthology, IEA based on ELN (Hsa)
- gstm1: implicated via orthology, IEA based on GSTM1 (Hsa) | marker via orthology, IEA based on GSTM1 (Hsa)
- cd14: marker via orthology, IEA based on CD14 (Hsa)
- selp: marker via orthology, IEA based on SELP (Hsa)
- XB5962685: marker via orthology, IEA based on GZMA (Hsa)
- hdac2: marker via orthology, IEA based on Hdac2 (Rno)
- cyba: implicated via orthology, IEA based on CYBA (Hsa)
- apcs.3: marker via orthology, IEA based on CRP (Hsa)
- smad4: marker via orthology, IEA based on Smad4 (Rno)
- fto: implicated via orthology, IEA based on FTO (Hsa)
- casp1: marker via orthology, IEA based on Casp12 (Rno)
- il18bp: marker via orthology, IEA based on IL18BP (Hsa)
- gstcd: implicated via orthology, IEA based on GSTCD (Hsa)
- lrrc32: marker via orthology, IEA based on LRRC32 (Hsa)
- ppargc1a: marker via orthology, IEA based on PPARGC1A (Hsa)
- il10: marker via orthology, IEA based on Il10 (Rno)
- mapt: implicated via orthology, IEA based on MAPT (Hsa)
- f2: marker via orthology, IEA based on F2 (Hsa)
- egfr: marker via orthology, IEA based on EGFR (Hsa), Egfr (Rno)
- serpine1: marker via orthology, IEA based on SERPINE1 (Hsa), Serpine1 (Rno)
- LOC100492966: marker via orthology, IEA based on C3 (Hsa)
- vegfa: marker via orthology, IEA based on VEGFA (Hsa), Vegfa (Rno)
- mpo: marker via orthology, IEA based on MPO (Hsa); IEA based on Mpo (Rno)
- lrp1b: implicated via orthology, IEA based on LRP1B (Hsa)
- stat1 (signal transducer and activator of transcription 1): marker via orthology, IEA based on Stat4 (Rno)
- abcc1: marker via orthology, IEA based on ABCC1 (Hsa)
- ctsg: marker via orthology, IEA based on CMA1 (Hsa), GZMB (Hsa)
- rora: implicated via orthology, IEA based on RORA (Hsa)
- sftpc (surfactant, pulmonary-associated protein C): implicated via orthology, IEA based on SFTPC (Hsa)
- LOC100494743: marker via orthology, IEA based on ICAM1 (Hsa), Icam1 (Rno)
- LOC100496055: marker via orthology, IEA based on SFTPD (Hsa) | implicated via orthology, IEA based on SFTPD (Hsa)
- c5: marker via orthology, IEA based on C5 (Hsa)
- LOC101731336: marker via orthology, IEA based on Plaur (Rno)
- nod1: marker via orthology, IEA based on NOD1 (Hsa)
- LOC101731406: marker via orthology, IEA based on Plaur (Rno)
- ccl5: marker via orthology, IEA based on CCL5 (Hsa)
- crp.1: marker via orthology, IEA based on CRP (Hsa)

Further genes annotated to more specific terms (20):
- ptma (prothymosin alpha)
- fga (fibrinogen alpha chain)
- jun (jun proto-oncogene)
- fut8 (fucosyltransferase 8 (alpha (1,6) fucosyltransferase))
- bloc1s6 (biogenesis of lysosomal organelles complex-1, subunit 6, pallidin)
- mmp2 (matrix metallopeptidase 2)
- fstl1 (follistatin like 1)
- itgb6 (integrin subunit beta 6)
- mus81 (MUS81 structure-specific endonuclease subunit)
- clptm1l (CLPTM1-like)
- ins (insulin)
- kl (klotho)
- LOC100494615 (ovomucoid)
- ednra (endothelin receptor type A)
- gclc (glutamate-cysteine ligase, catalytic subunit)
- csf3 (colony stimulating factor 3)
- smo (smoothened, frizzled class receptor)
- prtn3 (proteinase 3)
- nfkbia (NFKB inhibitor alpha)
- alb (albumin)
